# epidermolysis bullosa simplex 2F with mottled pigmentation

Organism: Homo sapiens
Source: Alliance of Genome Resources disease annotations
Evidence codes: IAGP association of genotype and phenotype

An epidermolysis bullosa simplex characterized by generalized blistering with mottled hyper- and hypopigmentation of the skin that has material basis in heterozygous mutation in the keratin-5 gene (KRT5) on chromosome 12q13.13.

Associated genes (1):
- KRT5 (keratin 5): implicated, IAGP

Identifier: DOID:0111346
Synonyms: EBS2F; EBSMP; epidermolysis bullosa simplex-MP; epidermolysis bullosa simplex with mottled pigmentation; speckled hyperpigmentation, palmo-plantar punctate keratoses and childhood blistering; speckled hyperpigmentation with punctate palmoplantar keratoses and childhood blistering
Parent terms: is a autosomal dominant disease; is a epidermolysis bullosa simplex
